Organism: Mus musculus
Source: CellMarker 2.0
Tissue: Undefined
Condition: normal

Marker genes (3):
- Chga (chromogranin A): experiment (PMID 31072405)
- Tph1 (tryptophan hydroxylase 1): experiment (PMID 31072405)
- Nkx2-2 (NK2 homeobox 2): experiment (PMID 31072405)

Cell type: Enteroendocrine cell, Undefined
Cell Ontology: CL:0000164
Papers: CellTag Indexing: genetic barcode-based sample multiplexing for single-cell genomics. Genome biology 2019 (PMID 31072405)
